Organism: Xenopus tropicalis
Source: Gene Ontology annotations
Aspect: molecular function
Evidence codes: IBA biological aspect of ancestor; IEA electronic annotation

Genes annotated directly (2):
- dhdds (dehydrodolichyl diphosphate synthase subunit): enables, IEA | contributes to, IBA
- nus1 (NUS1, dehydrodolichyl diphosphate synthase subunit): enables, IEA | contributes to, IBA

GO term: ditrans,polycis-polyprenyl diphosphate synthase [(2E,6E)-farnesyl diphosphate specific] activity
Catalysis of the reaction: (2E,6E)-farnesyl diphosphate + n isopentenyl diphosphate = a di-trans,poly-cis-polyprenyl diphosphate + n diphosphate.
Identifier: GO:0045547
Synonyms: dehydrodolichyl diphosphate synthase activity
Parent terms: is a prenyl diphosphate synthase activity
